Organism: Rattus norvegicus
Source: Gene Ontology annotations
Aspect: biological process
Evidence codes: IEP expression pattern

Genes annotated directly (1):
- Fga (fibrinogen alpha chain): involved in, IEP PMID:6896326

GO term: venom-mediated perturbation of blood coagulation
A process in which an organism alters or subverts blood coagulation in another organism via the action of a venom.
Identifier: GO:0044468
Synonyms: envenomation perturbing blood coagulation; envenomation resulting in modulation of blood coagulation in another organism; envenomation resulting in modulation of blood coagulation in other organism; envenomation resulting in perturbation of blood coagulation; envenomation resulting in regulation of blood coagulation in other organism
Parent terms: is a venom-mediated perturbation of hemostasis
